Organism: Mus musculus
Source: Mouse Genome Informatics, Mammalian Phenotype annotations of single-gene genotypes

Genes whose perturbation gives this phenotype (9):
- Cyp7b1 (cytochrome P450, family 7, subfamily b, polypeptide 1): Cyp7b1<tm1Lth>/Cyp7b1<tm1Lth> PMID:15710898
- Taf4b (TATA-box binding protein associated factor 4b): Taf4b<tm1Rtj>/Taf4b<tm1Rtj> PMID:19684329
- Lhcgr (luteinizing hormone/choriogonadotropin receptor): Lhcgr<tm1.1Pnara>/Lhcgr<+> PMID:23861372
- Hoxa5 (homeobox A5): Hoxa5<tm1Rob>/Hoxa5<tm1Rob> PMID:22315454
- Mkrn3 (makorin, ring finger protein, 3): Mkrn3<em1Rhu>/Mkrn3<+> PMID:34692086
- Nr0b2 (nuclear receptor subfamily 0, group B, member 2): Nr0b2<tm1.1Auw>/Nr0b2<tm1.1Auw> PMID:17289919
- Mir505 (microRNA 505): Mir505<em1Xhj>/Mir505<em1Xhj> PMID:30557853; Mir505<em1Xhj>/Mir505<+> PMID:30557853
- Chst8 (carbohydrate sulfotransferase 8): Chst8<tm1.1Jub>/Chst8<tm1.1Jub> PMID:18431515
- Slc14a1 (solute carrier family 14 (urea transporter), member 1): Slc14a1<tm1Ask>/Slc14a1<tm1Ask> PMID:17475664

Further genes annotated to more specific terms (1):
- Fshr (follicle stimulating hormone receptor)

Phenotype: early sexual maturation
pubertal changes occur at an earlier than normal age
Identifier: MP:0003378
Synonyms: early onset of sexual maturity; precocious puberty
Parent terms: is a abnormal sexual maturation
Child terms with annotated genes: early vaginal opening (3); early balanopreputial separation (1)
